Organism: Homo sapiens
Source: Harmonizome dataset GO Molecular Function Annotations 2015
Set type: molecular function

Genes (9):
POLR2H, POLR2L, POLR2E, POLR2B, POLR2A, POLR2C, POLR2F, POLR2J, POLR2K

Gene list: rna polymerase ii activity
Catalysis of the reaction: nucleoside triphosphate + RNA(n) = diphosphate + RNA(n+1). Utilizes a DNA template that contains an RNA polymerase II specific promoter to direct initiation and catalyses DNA-template-directed extension of the 3'-end of an RNA strand by one nucleotide at a time. Can initiate a chain 'de novo'. (Gene Ontology, GO_0001055)
Link: http://amigo.geneontology.org/amigo/term/GO:0001055
